nervous system process
Bos taurus, Gene Ontology annotations

An organ system process carried out by any of the organs or tissues of the neurological system.

Identifier: GO:0050877
Synonyms: neurological system process; neurophysiological process
Parent terms: is a system process
Child terms with annotated genes: nervous system process involved in regulation of systemic arterial blood pressure (1); regulation of respiratory gaseous exchange by nervous system process (2); sensory perception (1164); transmission of nerve impulse (19); neuronal action potential propagation (2); cognition (91); neuromuscular process (47); detection of mechanical stimulus involved in sensory perception of sound (5); cerebrospinal fluid circulation (2); chemical synaptic transmission, postsynaptic (39)
Aspect: biological process
Further genes annotated only to more specific terms: 1247
Evidence codes: IBA biological aspect of ancestor; IEA electronic annotation; ISS sequence or structural similarity

Genes annotated directly (5):
- ABAT (4-aminobutyrate aminotransferase): involved in, IEA; ISS
- AFF2 (ALF transcription elongation factor 2): involved in, IBA
- AFF3 (ALF transcription elongation factor 3): involved in, IBA
- CHRNB1 (cholinergic receptor nicotinic beta 1 subunit): involved in, ISS; IEA
- DDO (D-aspartate oxidase): involved in, ISS

Genes annotated directly: involved in, IEA (76):
ADGRV1, CACNA1D, CHD7, CHMP4A, CHRNA4, CHRNB2, CHRND, OR52A1, OR52A1C, OR52A1E, OR52A1F, OR52A1G, OR52A1H, OR52A24, OR52A5, OR52AB10, OR52AB2, OR52AB4, OR52AB9, OR52AC1, OR52AD1, OR52AE11, OR52AE12, OR52B2, OR52B3,
OR52B4, OR52B4K, OR52B4L, OR52D1, OR52D1D, OR52D3, OR52E1, OR52E15, OR52E18, OR52E1B, OR52E2, OR52E3, OR52E4, OR52E58, OR52E8, OR52H1, OR52H9, OR52I1, OR52J1, OR52J3, OR52J3D, OR52L1, OR52L2, OR52N1, OR52N1C,
OR52N2, OR52N2G, OR52N2H, OR52N4, OR52N4H, OR52N4I, OR52N5, OR52N5B, OR52R1E, OR52S20, OR52S23, OR52S24, OR52S24B, OR52S27, OR52S6, OR52U1, OR52U1D, OR52W1, OR52Z1, OR52Z12, OR52Z17, OR52Z19, PAX6, PCSK1N, SARM1,
WFS1
